Phenotype: abnormal heart morphology
Species: Xenopus laevis
Database: Xenbase phenotype annotations
Description: Any unspecified morphological anomaly of the heart, such as, for example, abnormal shape or colour.
Identifier: XPO:0101645
Synonyms: abnormal morphology of heart

Genes whose perturbation gives this phenotype (15):
- adprhl1.L (ADP-ribosylhydrolase like 1 L homeolog): CRISPR PMID:32726316; morpholino injection PMID:32726316
- adprhl1.S (ADP-ribosylhydrolase like 1 S homeolog): CRISPR PMID:32726316; morpholino injection PMID:32726316
- celf1.L (CUGBP Elav-like family member 1 L homeolog): morpholino injection PMID:27144987
- celf1.S (CUGBP Elav-like family member 1 S homeolog): morpholino injection PMID:27144987
- chd1.L (chromodomain helicase DNA binding protein 1 L homeolog): morpholino injection PMID:32918369; CRISPR PMID:32918369
- chd1.S (chromodomain helicase DNA binding protein 1 S homeolog): morpholino injection PMID:32918369; CRISPR PMID:32918369
- fbrsl1.L (fibrosin-like 1 L homeolog): morpholino injection PMID:38501224
- fbrsl1.S (fibrosin-like 1 S homeolog): morpholino injection PMID:38501224
- kmt2d.L (lysine methyltransferase 2D L homeolog): morpholino injection PMID:30980591
- kmt2d.S (lysine methyltransferase 2D S homeolog): morpholino injection PMID:30980591
- myocd.L (myocardin L homeolog): morpholino injection PMID:17194606
- myocd.S (myocardin S homeolog): morpholino injection PMID:17194606
- rspo2.L (R-spondin 2 L homeolog): morpholino injection PMID:38307837
- rspo2.S (R-spondin 2 S homeolog): morpholino injection PMID:38307837
- wnt11b.L (wingless-type MMTV integration site family, member 11B L homeolog): morpholino injection PMID:18981481
